Organism: Homo sapiens
Source: Enrichr library Orphanet Augmented 2021
Set type: genes associated with a disease
Resource: http://www.orphadata.org/

Genes (103):
- PCDHA2 (protocadherin alpha 2)
- GDAP1L1 (ganglioside induced differentiation associated protein 1 like 1)
- JPH4 (junctophilin 4)
- PHF21B (PHD finger protein 21B)
- RGS8 (regulator of G protein signaling 8)
- CTNNA2 (catenin alpha 2)
- NEFM (neurofilament medium chain)
- OLFM3 (olfactomedin 3)
- GRIA2 (glutamate ionotropic receptor AMPA type subunit 2)
- MAPK8IP2 (mitogen-activated protein kinase 8 interacting protein 2)
- CCDC177 (coiled-coil domain containing 177)
- KCNQ2 (potassium voltage-gated channel subfamily Q member 2)
- ARHGAP36 (Rho GTPase activating protein 36)
- ABCC8 (ATP binding cassette subfamily C member 8)
- STMN4 (stathmin 4)
- TAGLN3 (transgelin 3)
- GRIK3 (glutamate ionotropic receptor kainate type subunit 3)
- TMEM196 (transmembrane protein 196)
- FXYD6 (FXYD domain containing ion transport regulator 6)
- TTBK1 (tau tubulin kinase 1)
- SYP (synaptophysin)
- PHYHIPL (phytanoyl-CoA 2-hydroxylase interacting protein like)
- ZDHHC22 (zDHHC palmitoyltransferase 22)
- ACTL6B (actin like 6B)
- FBLL1 (fibrillarin like rRNA 2'-O-methyltransferase 1)
- NSG2 (neuronal vesicle trafficking associated 2)
- TMEM151B (transmembrane protein 151B)
- RIMBP2 (RIMS binding protein 2)
- KCNC1 (potassium voltage-gated channel subfamily C member 1)
- RAB3C (RAB3C, member RAS oncogene family)
- ST8SIA3 (ST8 alpha-N-acetyl-neuraminide alpha-2,8-sialyltransferase 3)
- INSM2 (INSM transcriptional repressor 2)
- INSM1 (INSM transcriptional repressor 1)
- DPYSL5 (dihydropyrimidinase like 5)
- NXPH1 (neurexophilin 1)
- PAK5 (p21 (RAC1) activated kinase 5)
- NKAIN1 (sodium/potassium transporting ATPase interacting 1)
- NOL4 (nucleolar protein 4)
- PHOX2A (paired like homeobox 2A)
- NCAN (neurocan)
- GAP43 (growth associated protein 43)
- SEPTIN3 (septin 3)
- DUSP26 (dual specificity phosphatase 26)
- PCDHA8 (protocadherin alpha 8)
- CNTN2 (contactin 2)
- HTR1E (5-hydroxytryptamine receptor 1E)
- CNTFR (ciliary neurotrophic factor receptor)
- UBE2QL1 (ubiquitin conjugating enzyme E2 QL1)
- SYT4 (synaptotagmin 4)
- ASTN1 (astrotactin 1)
- SCRT1 (scratch family transcriptional repressor 1)
- SEZ6L (seizure related 6 homolog like)
- PLPPR5 (phospholipid phosphatase related 5)
- ELAVL3 (ELAV like RNA binding protein 3)
- RIIAD1 (regulatory subunit of type II PKA R-subunit domain containing 1)
- SNAP91 (synaptosome associated protein 91)
- LRRTM1 (leucine rich repeat transmembrane neuronal 1)
- CRABP1 (cellular retinoic acid binding protein 1)
- CAMKV (CaM kinase like vesicle associated)
- ZNF536 (zinc finger protein 536)
- PCDH8 (protocadherin 8)
- KIF5C (kinesin family member 5C)
- XKR7 (XK related 7)
- DISP3 (dispatched RND transporter family member 3)
- CACNA1B (calcium voltage-gated channel subunit alpha1 B)
- MSI1 (musashi RNA binding protein 1)
- DCX (doublecortin)
- CELF3 (CUGBP Elav-like family member 3)
- LHFPL4 (LHFPL tetraspan subfamily member 4)
- RIMS4 (regulating synaptic membrane exocytosis 4)
- ELAVL4 (ELAV like RNA binding protein 4)
- SLC8A2 (solute carrier family 8 member A2)
- TMEM229A (transmembrane protein 229A)
- ATP2B3 (ATPase plasma membrane Ca2+ transporting 3)
- RET (ret proto-oncogene)
- CBLN1 (cerebellin 1 precursor)
- CHST8 (carbohydrate sulfotransferase 8)
- CDK5R2 (cyclin dependent kinase 5 regulatory subunit 2)
- MYT1 (myelin transcription factor 1)
- STMN2 (stathmin 2)
- ADGRA1 (adhesion G protein-coupled receptor A1)
- PHOX2B (paired like homeobox 2B)
- CLVS2 (clavesin 2)
- CCDC92B (coiled-coil domain containing 92B)
- CTNND2 (catenin delta 2)
- CACNG4 (calcium voltage-gated channel auxiliary subunit gamma 4)
- MARCHF11 (membrane associated ring-CH-type finger 11)
- ADCY1 (adenylate cyclase 1)
- SLC18A3 (solute carrier family 18 member A3)
- CHGA (chromogranin A)
- LINGO1 (leucine rich repeat and Ig domain containing 1)
- MAP6 (microtubule associated protein 6)
- KIF1A (kinesin family member 1A)
- TMEM179 (transmembrane protein 179)
- ADCYAP1R1 (ADCYAP receptor type I)
- NRXN1 (neurexin 1)
- VSTM2A (V-set and transmembrane domain containing 2A)
- ASCL1 (achaete-scute family bHLH transcription factor 1)
- UNC79 (unc-79 subunit of NALCN channel complex)
- TCEAL5 (transcription elongation factor A like 5)
- CPLX2 (complexin 2)
- OLFM1 (olfactomedin 1)
- HRH3 (histamine receptor H3)

Set: Haddad syndrome ORPHA:99803
